GO term: small ribosomal subunit
Species: Caenorhabditis elegans
Database: Gene Ontology annotations
Description: The smaller of the two subunits of a ribosome.
Identifier: GO:0015935
Synonyms: ribosomal small subunit
Parent terms: is a ribosomal subunit
Child terms with annotated genes: organellar small ribosomal subunit (27); cytosolic small ribosomal subunit (30)
Aspect: cellular component
Evidence codes: IBA biological aspect of ancestor; IEA electronic annotation

Genes annotated directly (1):
- rps-18 (Small ribosomal subunit protein uS13): part of, IBA

Genes annotated directly: part of, IEA (11):
rps-9, rps-23, rps-5, mrps-12, rps-2, mrps-2, rps-15, rps-3, rpsa-1, rps-20, dap-3

Further genes annotated to more specific terms (46):
rps-26, rps-10, mrps-16, mrps-18A, mrps-21, rps-3A, mrps-15, mrps-31, mrps-9, rps-27, mrps-10, rps-24, fau-1, rps-25, rps-21, mrps-25, mrps-14, rps-28, mrps-6, metl-17, rps-19, mrps-5, mrps-34, mrps-18B, rps-14,
rps-12, mrps-26, mrps-35, mrps-18.C, rps-15A, rps-7, rps-8, mrps-23, rps-29, mrps-22, mrps-7, rps-17, mrps-11, mrps-24, mrps-17, rps-13, rps-16, rps-11, rps-4, mrps-28, T07A9.14
